cyclopropane-fatty-acyl-phospholipid synthase activity
Escherichia coli K-12, Gene Ontology annotations

Catalysis of the reaction: S-adenosyl-L-methionine + phospholipid olefinic fatty acid = S-adenosyl-L-homocysteine + phospholipid cyclopropane fatty acid.

Identifier: GO:0008825
Parent terms: is a S-adenosylmethionine-dependent methyltransferase activity
Aspect: molecular function
Evidence codes: EXP inferred from experiment; IBA biological aspect of ancestor; IDA direct assay; IEA electronic annotation

Genes annotated directly (1):
- cfa (cyclopropane fatty acyl phospholipid synthase): enables, IDA PMID:1445840; EXP PMID:30057024; IEA; IBA
